Organism: Mus musculus
Source: miEAA, miRWalk GO mature

microRNAs (12):
mmu-miR-15a-5p, mmu-miR-7b-5p, mmu-miR-223-3p, mmu-miR-149-5p, mmu-miR-340-5p, mmu-miR-17-5p, mmu-let-7b-5p, mmu-miR-541-5p, mmu-miR-297a-5p, mmu-miR-34b-5p, mmu-miR-362-5p, mmu-miR-181a-5p

microRNA set: GO0045176 apical protein localization
